Organism: Drosophila melanogaster
Source: Gene Ontology annotations
Aspect: biological process
Evidence codes: IMP mutant phenotype

Genes annotated directly (1):
- foxo (forkhead box, sub-group O): involved in, IMP PMID:27713427

Further genes annotated to more specific terms (1):
- CG32066 (uncharacterized protein)

GO term: negative regulation of wound healing
Any process that decreases the rate, frequency, or extent of the series of events that restore integrity to a damaged tissue, following an injury.
Identifier: GO:0061045
Parent terms: is a negative regulation of response to external stimulus; is a regulation of wound healing; is a negative regulation of response to wounding
Regulates: negatively regulates wound healing
Child terms with annotated genes: negative regulation of wound healing, spreading of epidermal cells (1)
